Gene list: astrocyte projection
Species: Homo sapiens
Database: Harmonizome dataset GO Cellular Component Annotations 2025
Description: A prolongation or process extending from the soma of an astrocyte and wrapping around neurons. (Gene Ontology, GO_0097449)
Link: http://amigo.geneontology.org/amigo/term/GO:0097449
Set type: cellular component
Association: gene-cellular component associations from curated gene annotations
Measurement: association by literature curation

Genes (11):
- ATP1B2 (ATPase Na+/K+ transporting subunit beta 2)
- HEPACAM (hepatic and glial cell adhesion molecule)
- GRM3 (glutamate metabotropic receptor 3)
- KCNJ10 (potassium inwardly rectifying channel subfamily J member 10)
- PINK1 (PTEN induced kinase 1)
- GRM2 (glutamate metabotropic receptor 2)
- SLC2A13 (solute carrier family 2 member 13)
- SLC1A2 (solute carrier family 1 member 2)
- KCNK2 (potassium two pore domain channel subfamily K member 2)
- CLCN2 (chloride voltage-gated channel 2)
- AQP4 (aquaporin 4)
